# Hypertension

Organism: Homo sapiens
Source: miEAA, MNDR precursor

microRNAs (522):
hsa-mir-32, hsa-mir-663b, hsa-mir-200b, hsa-mir-642b, hsa-mir-885, hsa-mir-199a-1, hsa-mir-652, hsa-mir-1297, hsa-mir-584, hsa-mir-513b, hsa-mir-1258, hsa-mir-16-2, hsa-mir-527, hsa-mir-499b, hsa-mir-3196, hsa-mir-3179-2, hsa-mir-125b-2, hsa-mir-615, hsa-mir-338, hsa-mir-378h, hsa-mir-561, hsa-mir-449b, hsa-mir-135a-1, hsa-mir-31, hsa-mir-9-2,
hsa-mir-624, hsa-mir-103a-2, hsa-mir-376a-2, hsa-mir-513a-1, hsa-mir-605, hsa-mir-1972-1, hsa-mir-522, hsa-mir-138-1, hsa-mir-182, hsa-mir-1207, hsa-let-7a-2, hsa-mir-508, hsa-mir-199b, hsa-mir-515-2, hsa-mir-183, hsa-mir-375, hsa-mir-193a, hsa-mir-371a, hsa-mir-19a, hsa-mir-520d, hsa-mir-376b, hsa-mir-300, hsa-mir-495, hsa-mir-320c-2, hsa-mir-194-1,
hsa-mir-376c, hsa-mir-1273c, hsa-mir-197, hsa-mir-489, hsa-mir-614, hsa-mir-320a, hsa-mir-646, hsa-mir-517a, hsa-mir-196a-2, hsa-mir-378a, hsa-mir-935, hsa-mir-299, hsa-mir-135b, hsa-mir-519a-1, hsa-mir-203a, hsa-mir-505, hsa-mir-654, hsa-mir-492, hsa-mir-1323, hsa-mir-302d, hsa-mir-451b, hsa-mir-448, hsa-mir-4306, hsa-mir-2355, hsa-mir-106a,
hsa-mir-132, hsa-mir-454, hsa-mir-154, hsa-mir-210, hsa-mir-1184-1, hsa-mir-148b, hsa-mir-30c-1, hsa-mir-766, hsa-let-7f-2, hsa-mir-298, hsa-mir-1246, hsa-mir-25, hsa-mir-323a, hsa-mir-383, hsa-mir-500a, hsa-mir-550a-2, hsa-mir-137, hsa-mir-629, hsa-mir-1290, hsa-let-7a-3, hsa-mir-548d-2, hsa-mir-499a, hsa-mir-187, hsa-mir-548d-1, hsa-mir-30c-2,
hsa-mir-20b, hsa-mir-100, hsa-mir-9-3, hsa-mir-500b, hsa-let-7e, hsa-mir-148a, hsa-mir-569, hsa-mir-671, hsa-mir-938, hsa-mir-520e, hsa-mir-1915, hsa-mir-516b-2, hsa-mir-33b, hsa-mir-29b-1, hsa-mir-659, hsa-mir-377, hsa-mir-15b, hsa-mir-216a, hsa-mir-105-1, hsa-mir-105-2, hsa-mir-378b, hsa-mir-153-2, hsa-mir-181b-1, hsa-mir-1180, hsa-mir-99a,
hsa-mir-103b-2, hsa-mir-122, hsa-mir-7-2, hsa-mir-1179, hsa-mir-140, hsa-mir-1231, hsa-mir-7-3, hsa-mir-150, hsa-mir-526a-1, hsa-mir-378d-2, hsa-mir-519b, hsa-mir-409, hsa-mir-26b, hsa-mir-663a, hsa-mir-1302-1, hsa-mir-139, hsa-let-7g, hsa-mir-181a-2, hsa-mir-155, hsa-mir-708, hsa-mir-181d, hsa-mir-337, hsa-mir-153-1, hsa-let-7f-1, hsa-mir-1302-2,
hsa-mir-873, hsa-mir-320b-1, hsa-mir-204, hsa-mir-660, hsa-mir-1245a, hsa-mir-591, hsa-mir-1287, hsa-mir-520g, hsa-mir-192, hsa-mir-124-2, hsa-mir-370, hsa-mir-519e, hsa-mir-34a, hsa-mir-3179-3, hsa-mir-1266, hsa-mir-211, hsa-mir-144, hsa-mir-513a-2, hsa-mir-361, hsa-let-7d, hsa-mir-3148, hsa-mir-637, hsa-mir-575, hsa-mir-1234, hsa-mir-151a,
hsa-mir-329-2, hsa-mir-3186, hsa-mir-548c, hsa-mir-1256, hsa-mir-616, hsa-mir-215, hsa-mir-516a-2, hsa-mir-345, hsa-mir-128-1, hsa-mir-369, hsa-mir-106b, hsa-mir-378e, hsa-mir-320b-2, hsa-mir-27b, hsa-mir-1286, hsa-mir-30a, hsa-mir-627, hsa-mir-941-4, hsa-mir-221, hsa-mir-450a-1, hsa-mir-512-1, hsa-mir-330, hsa-mir-205, hsa-mir-3151, hsa-mir-129-2,
hsa-mir-513c, hsa-mir-302a, hsa-mir-542, hsa-mir-296, hsa-mir-548b, hsa-mir-379, hsa-mir-491, hsa-mir-487a, hsa-mir-19b-1, hsa-mir-141, hsa-mir-20a, hsa-mir-200a, hsa-mir-599, hsa-mir-922, hsa-mir-596, hsa-mir-942, hsa-mir-617, hsa-mir-506, hsa-mir-373, hsa-mir-1303, hsa-let-7a-1, hsa-mir-1233-1, hsa-mir-378i, hsa-mir-598, hsa-mir-3940,
hsa-mir-517c, hsa-mir-101-2, hsa-mir-24-1, hsa-mir-1245b, hsa-mir-200c, hsa-mir-208b, hsa-mir-526a-2, hsa-mir-16-1, hsa-mir-3130-2, hsa-mir-149, hsa-mir-217, hsa-mir-9-1, hsa-mir-577, hsa-mir-222, hsa-mir-662, hsa-mir-548a-3, hsa-mir-550a-3, hsa-mir-34c, hsa-mir-320c-1, hsa-mir-519d, hsa-mir-544a, hsa-mir-524, hsa-mir-548a-2, hsa-mir-539, hsa-mir-521-1,
hsa-mir-146a, hsa-mir-18a, hsa-mir-99b, hsa-mir-601, hsa-mir-151b, hsa-mir-611, hsa-mir-372, hsa-mir-944, hsa-mir-1227, hsa-mir-1302-3, hsa-mir-28, hsa-mir-378g, hsa-mir-2861, hsa-mir-340, hsa-mir-1299, hsa-mir-24-2, hsa-mir-3130-1, hsa-mir-449c, hsa-mir-342, hsa-mir-532, hsa-mir-501, hsa-mir-92b, hsa-mir-191, hsa-mir-523, hsa-mir-1275,
hsa-mir-30d, hsa-mir-339, hsa-mir-196b, hsa-mir-509-2, hsa-mir-378d-1, hsa-mir-450a-2, hsa-mir-302f, hsa-mir-642a, hsa-mir-487b, hsa-mir-486-1, hsa-mir-10b, hsa-mir-193b, hsa-mir-518e, hsa-mir-362, hsa-mir-1302-7, hsa-mir-224, hsa-mir-374b, hsa-mir-518a-2, hsa-mir-433, hsa-mir-134, hsa-mir-410, hsa-mir-1285-1, hsa-mir-208a, hsa-mir-1302-8, hsa-mir-29a,
hsa-mir-1247, hsa-mir-33a, hsa-mir-550b-1, hsa-mir-199a-2, hsa-mir-34b, hsa-mir-130a, hsa-mir-769, hsa-mir-510, hsa-mir-567, hsa-mir-1293, hsa-mir-103b-1, hsa-mir-630, hsa-mir-619, hsa-mir-1249, hsa-mir-323b, hsa-mir-515-1, hsa-mir-4257, hsa-mir-483, hsa-mir-216b, hsa-mir-194-2, hsa-mir-126, hsa-mir-1909, hsa-mir-195, hsa-mir-302c, hsa-mir-610,
hsa-mir-145, hsa-mir-600, hsa-mir-512-2, hsa-mir-1236, hsa-mir-514a-2, hsa-mir-658, hsa-mir-1322, hsa-mir-1181, hsa-mir-190b, hsa-mir-425, hsa-mir-1285-2, hsa-mir-223, hsa-mir-10a, hsa-mir-1827, hsa-mir-520h, hsa-mir-548a-1, hsa-mir-1233-2, hsa-mir-551a, hsa-mir-378c, hsa-mir-23b, hsa-mir-29c, hsa-mir-488, hsa-mir-590, hsa-mir-7-1, hsa-mir-519c,
hsa-mir-655, hsa-mir-411, hsa-mir-142, hsa-mir-92a-2, hsa-mir-218-1, hsa-mir-574, hsa-mir-521-2, hsa-mir-324, hsa-mir-125a, hsa-mir-320e, hsa-mir-103a-1, hsa-mir-101-1, hsa-mir-625, hsa-mir-603, hsa-mir-181c, hsa-mir-424, hsa-mir-93, hsa-mir-582, hsa-mir-1305, hsa-mir-1296, hsa-let-7b, hsa-mir-633, hsa-mir-328, hsa-mir-1302-4, hsa-mir-550b-2,
hsa-mir-509-3, hsa-mir-130b, hsa-mir-384, hsa-mir-423, hsa-mir-572, hsa-mir-212, hsa-mir-711, hsa-mir-378f, hsa-mir-544b, hsa-mir-96, hsa-mir-1202, hsa-mir-301b, hsa-mir-301a, hsa-mir-1469, hsa-mir-365a, hsa-mir-185, hsa-mir-19b-2, hsa-mir-133a-1, hsa-mir-520a, hsa-mir-592, hsa-mir-502, hsa-mir-516b-1, hsa-mir-29b-2, hsa-mir-335, hsa-mir-95,
hsa-mir-3179-1, hsa-mir-450b, hsa-mir-675, hsa-mir-758, hsa-mir-21, hsa-mir-518f, hsa-mir-621, hsa-mir-190a, hsa-mir-188, hsa-mir-514a-3, hsa-mir-22, hsa-mir-15a, hsa-mir-767, hsa-mir-1301, hsa-mir-455, hsa-mir-874, hsa-mir-1302-6, hsa-mir-451a, hsa-mir-23a, hsa-mir-718, hsa-mir-127, hsa-mir-661, hsa-mir-1224, hsa-mir-421, hsa-mir-520f,
hsa-mir-941-1, hsa-mir-98, hsa-mir-526b, hsa-mir-1-2, hsa-mir-202, hsa-mir-374a, hsa-mir-186, hsa-mir-519a-2, hsa-mir-26a-1, hsa-mir-589, hsa-mir-17, hsa-mir-365b, hsa-mir-1183, hsa-mir-493, hsa-mir-516a-1, hsa-let-7i, hsa-mir-184, hsa-mir-18b, hsa-mir-744, hsa-mir-218-2, hsa-mir-1-1, hsa-mir-509-1, hsa-mir-143, hsa-mir-138-2, hsa-mir-628,
hsa-mir-1271, hsa-mir-331, hsa-mir-181b-2, hsa-mir-452, hsa-mir-545, hsa-mir-504, hsa-mir-367, hsa-mir-135a-2, hsa-mir-520c, hsa-mir-1228, hsa-mir-125b-1, hsa-mir-124-1, hsa-mir-1260a, hsa-mir-636, hsa-mir-641, hsa-mir-325, hsa-mir-525, hsa-mir-503, hsa-mir-329-1, hsa-mir-92a-1, hsa-mir-302e, hsa-mir-320d-2, hsa-mir-128-2, hsa-mir-363, hsa-mir-26a-2,
hsa-mir-429, hsa-mir-1302-5, hsa-mir-494, hsa-mir-518a-1, hsa-mir-933, hsa-let-7c, hsa-mir-129-1, hsa-mir-511, hsa-mir-27a, hsa-mir-431, hsa-mir-497, hsa-mir-214, hsa-mir-550a-1, hsa-mir-570, hsa-mir-668, hsa-mir-381, hsa-mir-490, hsa-mir-30b, hsa-mir-136, hsa-mir-635, hsa-mir-622, hsa-mir-181a-1, hsa-mir-514a-1, hsa-mir-382, hsa-mir-152,
hsa-mir-640, hsa-mir-302b, hsa-mir-485, hsa-mir-297, hsa-mir-664a, hsa-mir-2110, hsa-mir-376a-1, hsa-mir-124-3, hsa-mir-146b, hsa-mir-941-3, hsa-mir-346, hsa-mir-422a, hsa-mir-133a-2, hsa-mir-518c, hsa-mir-552, hsa-mir-432, hsa-mir-196a-1, hsa-mir-593, hsa-mir-1471, hsa-mir-30e, hsa-mir-1229, hsa-mir-320d-1
